Organism: Caenorhabditis elegans
Source: GTRD 18.06
Method: at least one ChIP-seq meta-cluster of the factor in the promoter, -1000 to +100 bp from the transcription start site

Bound genes (348):
21ur-11261 21ur-13444 21ur-6245 21ur-8401 acdh-13 adm-4 ahsa-1 akap-17A algn-14 anmt-1 ari-1.4 arv-1 asd-1 atp-5 B0024.11 B0035.3 B0285.3 B0464.6 B0464.9 bag-1 bir-1 bmy-1 bop-1 btf-1 C01B10.9
C01G10.10 C01G10.7 C01G10.9 C06A1.9 C07H6.2 C09G5.7 C13G3.6 C13G3.8 C14F11.14 C17C3.22 C17C3.23 C25A1.1 C26B2.7 C27C12.1 C27C12.4 C27F2.10 C27F2.9 C34C12.2 C34C12.9 C35D10.10 C35D10.5 C45G9.11 C45G9.2 C47E8.4 C47G2.3
C49A9.10 C50B6.3 C50F4.4 C53B4.3 C56A3.4 C56A3.5 calu-2 cap-2 cav-2 cdc-48.1 cdc-73 cdgs-1 cdk-9 ced-5 cee-1 ceh-21 cept-2 cest-5.1 cfim-1 chaf-1 ciao-2B cisd-3.2 citk-2 cnk-1 coa-3
col-71 copz-1 coq-5 cox-5A cpn-3 cwc-15 cwf-19L1 cyc-2.1 cyn-10 cyn-4 dagl-2 dhhc-4 dhs-1 dnc-4 dnj-12 dnj-28 dph-2 dpm-3 drr-2 DY3.8 E02H1.1 eas-1 eel-1 ehs-1 eif-1
eif-3.B eif-4A3 ekl-6 elpc-2 emb-1 exoc-7 exos-9 F01D4.5 F08B6.1 F09E5.11 F09E5.18 F10E9.11 F10E9.4 F10E9.5 F10E9.7 F13A7.14 F25E5.1 F25H9.7 F26F4.9 F26G1.1 F28D1.13 F29A7.3 F29A7.6 F32D8.13 F32D8.14
F32D8.5 F35D11.4 F40F11.3 F41H10.4 F44E2.8 F44E2.9 F48A11.4 F53B3.8 F53E10.6 F54E7.10 F54E7.11 F56G4.6 F58F12.1 F59A6.11 fce-2 fli-1 gfm-1 glel-1 gly-5 gly-9 gmps-1 gna-1 hcp-6 hda-11 hda-6
him-10 hira-1 hpr-9 hsp-60 hsp-90 hxk-2 intk-1 ints-8 iscu-1 jmjc-1 K01G5.10 K07C5.11 K07D4.2 K08D10.13 K08F11.7 K10D2.5 K11H12.12 K11H12.13 K11H12.8 lact-9 lcmt-1 ldp-1 let-630 lig-4 lin-45
lin-54 lin-9 linc-153 lmtr-3 lron-10 lrpr-1 M02B7.2 M02B7.7 madf-11 melo-2 mesp-1 mff-2 mib-1 micu-3 mog-3 mog-4 mppb-1 mre-11 mrpl-18 mrps-35 mrt-2 mtcu-2 mtrf-1L mtx-1 mys-1
nasp-2 nol-56 npp-13 npp-6 npp-8 nsun-1 pap-1 pas-3 pfd-4 pfd-5 phka-1 pho-11 pifk-1A pigb-1 pign-1 pinn-1 pis-1 pole-1 polq-1 pop-1 ppcd-1 pph-4.1 ppm-1.G pptr-2 prp-19
psf-1 R02D3.8 R12C12.8 R166.2 R53.11 R53.4 R53.9 rbbp-5 rbm-28 rfc-2 rict-1 rnh-2 rnp-2 rom-4 rpl-12 rpl-15 rpl-18A rpl-3 rpl-35 rpl-37A rpl-7A rps-12 rps-23 rsy-1 rtcb-1
sas-4 scc-2 sco-1 sdz-1 sec-12 sec-61.G set-16 set-2 set-21 ska-1 ska-3 slc-25A42 sls-2.2 sls-2.8 sluh-7 smc-3 smu-2 sna-2 snf-10 sop-3 spd-1 spd-5 spe-36 spig-16 sqd-1
srdf-3 srh-89 ssup-72 sup-35 supr-1 sur-7 sws-1 T07F10.3 T09F3.4 T13C5.6 T13F2.2 T13F2.6 T26C11.9 T28F2.2 taf-12 taf-7.2 tag-124 tag-72 tasp-1 thoc-5 tim-1 tin-13 tomm-7 tpp-2 tra-4
tufm-2 ufd-3 ufm-1 use-1 usp-39 VC5.2 vps-20 vps-24 vps-33.1 W02H5.11 W02H5.17 W02H5.2 W04C9.4 W07E6.5 W10C8.14 W10C8.8 wbp-4 wdr-5.3 wdr-60 wrm-1 wshc-4 xnd-1 xpo-7 Y106G6H.16 Y17G9B.5
Y22D7AL.10 Y24D9A.10 Y24D9A.9 Y34D9A.3 Y38E10A.22 Y38E10A.24 Y38E10A.t1 Y46E12BL.2 Y48A6C.4 Y49F6B.2 Y49F6B.8 Y53H1A.2 Y54E10A.10 Y62F5A.12 Y67D2.5 Y73B6BL.29 Y75B8A.23 Y75B8A.31 Y75B8A.49 Y94H6A.3 yars-2 ZC21.10 ztf-23

Factor: ceh-90 (Homeobox domain-containing protein)
